GO term: cellular senescence
Species: Gallus gallus
Database: Gene Ontology annotations
Description: A cell aging process stimulated in response to cellular stress, whereby normal cells lose the ability to divide through irreversible cell cycle arrest.
Identifier: GO:0090398
Parent terms: is a cellular process; part of cellular response to stress
Child terms with annotated genes: stress-induced premature senescence (4)
Aspect: biological process
Evidence codes: IEA electronic annotation; ISS sequence or structural similarity

Genes annotated directly (3):
- NPM1 (nucleophosmin): involved in, ISS
- SMC5 (structural maintenance of chromosomes 5): involved in, ISS
- TBX3 (T-box transcription factor 3): involved in, IEA; ISS

Genes annotated directly: involved in, IEA (11):
CALR, HRAS, ID2, KAT6A, MAP2K1, NSMCE2, OPA1, SMC6, SRF, TBX2, WRN

Further genes annotated to more specific terms (4):
- MAPK14 (mitogen-activated protein kinase 14)
- MAPKAPK5 (mitogen-activated protein kinase-activated protein kinase 5)
- PLA2R1 (phospholipase A2 receptor 1)
- SIRT1 (sirtuin 1)
